# PREB (prolactin regulatory element binding)

Organism: Homo sapiens
Source: ChEA3 tissue library, heart
Content: genes co-expressed with the factor in samples of this tissue

Co-expressed genes (300):
LAMTOR1, TMEM203, UBL7, CLPP, PMPCA, CDIPT, PTGES2, FASTK, HSD17B10, THAP4, MAF1, SLC39A3, ACOT8, MRPL38, CUEDC2, AGPAT2, ERCC1, WDR83OS, AIP, ASB13, MRPL28, FBXW5, FPGS, TSSC4, BORCS6,
ZFTRAF1, PEF1, IDH3G, POMGNT2, SNAPIN, SF3B5, TMEM205, BCKDK, WRAP73, TUSC2, DGCR6L, AURKAIP1, MRPS18A, MIGA2, ERI3, SMG5, SLC35A4, FBXL15, TOM1, BCS1L, R3HCC1, ZER1, PSMB6, SSU72, DPP7,
CCDC106, RPS19BP1, NAXE, DOHH, PEX16, URM1, RPP25L, NR1H2, ECHS1, LSM10, PSMC3, LRP3, COPS7A, C19orf53, TMEM109, OXLD1, UBL4A, ISOC2, BCAT2, FAM234A, MRPL43, FAM3A, MRM1, SDHAF1, GTPBP6,
NDUFA11, CHMP7, PSMD8, CHMP1A, CTBP1, EEFSEC, GLI4, UROS, EGLN2, GORASP1, ZNF511, FIZ1, LRRC14, RABGGTA, SELENOO, RANGRF, HACL2, NAXD, VPS4A, MCRS1, DHPS, OGFOD3, PSMD13, HDHD5, MRPL54,
POLD2, DNPEP, SPSB3, USF2, TNIP1, THAP11, SLC66A2, CD320, MCAT, CIAO2B, SURF1, CDC37, COQ8B, METTL26, RBM42, VPS28, RGL2, ZMAT5, ZNF768, INTS11, CENPB, CRELD1, ABHD14A, SHARPIN, PIN1,
NUDT16L1, MRPS26, CHCHD2, SGTA, UCK1, SDR39U1, ABHD8, PCBP4, RABEP2, MRPS34, ARRDC1, DCTN3, DCXR, ZNF358, EMC6, ANTKMT, SSNA1, BABAM1, CDC34, MRPS24, PDXP, HMGCL, MAP2K2, SLX9, ACTR1B,
HINT2, BCL7B, CDK9, RSAD1, NDUFAF8, DRG2, CHMP2A, HAX1, CCND3, TESK1, NDUFS8, SLC25A11, ZNHIT1, NDUFB11, MRPL49, NDUFB8, DMAC2, EIF3G, B4GAT1, PPP1CA, DDT, UQCC4, CTU2, DDX28, MRPL12,
ADRM1, MRPL20, FLOT1, BTBD6, UBL5, MTCH1, RTL8C, GPX1, REX1BD, ST3GAL3, TST, IRF2BP1, ATG4D, SMIM29, POLR2I, PUF60, ENTPD6, NELFB, NEIL2, PTDSS2, PPP1R37, GPKOW, TMEM129, ZNF524, STX10,
EIF2B5, SART1, COA3, RPS6KA4, PRADC1, FLYWCH2, IGHMBP2, MRPL34, KCTD2, RING1, SLC61A1, TNIP2, C16orf86, MUL1, PIGT, NOSIP, MBD3, DHX16, ACTR1A, GNA11, NFKBIL1, ANAPC2, GSK3A, ZFYVE19, TOLLIP,
P4HTM, TUFM, SIVA1, HDAC11, BAP1, SLC33A2, WDR45, NDUFA13, DUS1L, ZFPL1, ICAM3, ZNF787, CARD19, FBXW4, PWWP2B, C11orf68, ZNF865, NUCB1, ARAF, IVD, MPND, GPS1, GUK1, LMAN2L, AKR7A2,
CCM2, PTPA, IFRD2, PFDN6, CYC1, SLC27A4, APBB1, MRPS12, PPP2R1A, ARF5, ABHD17A, ST6GALNAC4, SNRNP25, POR, CHLSN, PPP5C, ATP6V0B, TBCB, GPSM1, DRAP1, PGAP3, TPRA1, ULK3, CCDC107, FAM89B,
SPRYD3, POLRMT, IKBKG, PSMC5, PYCR2, MED25, FKBP2, TIMM17B, CRAT, CARS2, MPG, FKBP8, PHF1, ARL8A, NINJ1, HEXD, SMPD2, TMEM186, AUP1, MARCHF2, BSG, ROGDI, VEGFB, SMYD5, SIGIRR
